Organism: Homo sapiens
Source: Harmonizome dataset GO Biological Process Annotations
Set type: biological process
Association: gene-biological process associations from curated gene annotations
Measurement: association by literature curation

Genes (17):
APLP2, APP, ARF1, ATOX1, ATP7A, ATP7B, CCDC22, COMMD1, CUTC, MT2A, PRNP, SCO1, SCO2, SLC11A2, SLC31A1, SLC31A2, XIAP

Gene set: copper ion homeostasis
Any process involved in the maintenance of an internal steady state of copper ions within an organism or cell. (Gene Ontology, GO_0055070)
Link: http://amigo.geneontology.org/amigo/term/GO:0055070
